pancreatic ductal carcinoma
Mus musculus, Alliance of Genome Resources disease annotations

A pancreatic carcinoma located in the pancreatic duct.

Identifier: DOID:3587
Synonyms: ductal carcinoma of the pancreas; duct cell carcinoma of the pancreas; malignant neoplasm of duct of Wirsung; Pancreas Duct-Cell Carcinoma; Pancreas Duct-Cell Carcinomas; pancreatic ductal carcinomas
Parent terms: is a pancreatic carcinoma; is a Ductal Carcinoma
Child terms with annotated genes: pancreatic ductal adenocarcinoma (42)
Evidence codes: IEA electronic annotation

Associated genes (76):
- Ace (angiotensin I converting enzyme): marker via orthology, IEA based on ACE (Hsa)
- Ace2 (angiotensin converting enzyme 2): marker via orthology, IEA based on ACE2 (Hsa)
- Adam8 (a disintegrin and metallopeptidase domain 8): marker via orthology, IEA based on ADAM8 (Hsa)
- Adam9 (ADAM metallopeptidase domain 9): marker via orthology, IEA based on ADAM9 (Hsa)
- Agr2 (anterior gradient 2): marker via orthology, IEA based on AGR2 (Hsa)
- Alb (albumin): marker via orthology, IEA based on ALB (Hsa)
- Anxa2 (annexin A2): marker via orthology, IEA based on ANXA2 (Hsa)
- Anxa5 (annexin A5): marker via orthology, IEA based on ANXA5 (Hsa)
- Anxa8 (annexin A8): marker via orthology, IEA based on ANXA8 (Hsa)
- Apoc1 (apolipoprotein C-I): marker via orthology, IEA based on APOC1 (Hsa)
- Bmi1 (Bmi1 proto-oncogene, polycomb ring finger): marker via orthology, IEA based on BMI1 (Hsa)
- Calr (calreticulin): marker via orthology, IEA based on CALR (Hsa)
- Cbx7 (chromobox 7): marker via orthology, IEA based on CBX7 (Hsa)
- Cckar (cholecystokinin A receptor): marker via orthology, IEA based on CCKAR (Hsa)
- Cckbr (cholecystokinin B receptor): marker via orthology, IEA based on CCKBR (Hsa)
- Ccnd1 (cyclin D1): marker via orthology, IEA based on CCND1 (Hsa)
- Cd40 (CD40 antigen): implicated via orthology, IEA based on CD40 (Hsa)
- Cdk6 (cyclin dependent kinase 6): implicated via orthology, IEA based on CDK6 (Hsa)
- Cdkn1a (cyclin dependent kinase inhibitor 1A): marker via orthology, IEA based on CDKN1A (Hsa)
- Cldn13 (claudin 13): marker via orthology, IEA based on CLDN4 (Hsa)
- Cldn4 (claudin 4): marker via orthology, IEA based on CLDN4 (Hsa)
- Dnmt1 (DNA methyltransferase 1): marker via orthology, IEA based on DNMT1 (Hsa)
- Dnmt3b (DNA methyltransferase 3B): marker via orthology, IEA based on DNMT3B (Hsa)
- Egf (epidermal growth factor): marker via orthology, IEA based on EGF (Hsa)
- Fasl (Fas ligand): marker via orthology, IEA based on FASLG (Hsa)
- Fgf2 (fibroblast growth factor 2): marker via orthology, IEA based on FGF2 (Hsa)
- Fscn1 (fascin actin-bundling protein 1): marker via orthology, IEA based on FSCN1 (Hsa)
- Gstp1 (glutathione S-transferase, pi 1): implicated via orthology, IEA based on GSTP1 (Hsa) | marker via orthology, IEA based on GSTP1 (Hsa)
- Gstp2 (glutathione S-transferase, pi 2): implicated via orthology, IEA based on GSTP1 (Hsa) | marker via orthology, IEA based on GSTP1 (Hsa)
- Gstp3 (glutathione S-transferase pi 3): implicated via orthology, IEA based on GSTP1 (Hsa) | marker via orthology, IEA based on GSTP1 (Hsa)
- Hdac1 (histone deacetylase 1): marker via orthology, IEA based on HDAC1 (Hsa)
- Heatr1 (HEAT repeat containing 1): implicated via orthology, IEA based on HEATR1 (Hsa)
- Igf1r (insulin-like growth factor I receptor): marker via orthology, IEA based on IGF1R (Hsa)
- Il4 (interleukin 4): implicated via orthology, IEA based on IL4 (Hsa)
- Il4ra (interleukin 4 receptor, alpha): marker via orthology, IEA based on IL4R (Hsa)
- Ins1 (insulin I): marker via orthology, IEA based on INS (Hsa)
- Ins2 (insulin II): marker via orthology, IEA based on INS (Hsa)
- Kdm2b (lysine (K)-specific demethylase 2B): marker via orthology, IEA based on KDM2B (Hsa)
- Krt7 (keratin 7): marker via orthology, IEA based on KRT7 (Hsa)
- L1cam (L1 cell adhesion molecule): marker via orthology, IEA based on L1CAM (Hsa)
- Mapk3 (mitogen-activated protein kinase 3): implicated via orthology, IEA based on MAPK3 (Hsa)
- Mcm7 (minichromosome maintenance complex component 7): marker via orthology, IEA based on MCM7 (Hsa)
- Mdm2 (MDM2 proto-oncogene): implicated via orthology, IEA based on MDM2 (Hsa) | marker via orthology, IEA based on MDM2 (Hsa)
- Men1 (multiple endocrine neoplasia 1): marker via orthology, IEA based on MEN1 (Hsa)
- Met (met proto-oncogene, receptor tyrosine kinase): marker via orthology, IEA based on MET (Hsa)
- Mgmt (O-6-methylguanine-DNA methyltransferase): marker via orthology, IEA based on MGMT (Hsa) | implicated via orthology, IEA based on MGMT (Hsa)
- Mmp2 (matrix metallopeptidase 2): marker via orthology, IEA based on MMP2 (Hsa)
- Mmp9 (matrix metallopeptidase 9): marker via orthology, IEA based on MMP9 (Hsa)
- Msln (mesothelin): implicated via orthology, IEA based on MSLN (Hsa) | marker via orthology, IEA based on MSLN (Hsa)
- Muc1 (mucin 1, transmembrane): implicated via orthology, IEA based on MUC1 (Hsa) | marker via orthology, IEA based on MUC1 (Hsa)
- Muc3a (mucin 3A, cell surface associated): marker via orthology, IEA based on MUC3A (Hsa)
- Muc4 (mucin 4): marker via orthology, IEA based on MUC4 (Hsa)
- Muc5ac (mucin 5, subtypes A and C, tracheobronchial/gastric): marker via orthology, IEA based on MUC5AC (Hsa)
- Muc5b (mucin 5, subtype B, tracheobronchial): marker via orthology, IEA based on MUC5B (Hsa)
- Nme1 (NME/NM23 nucleoside diphosphate kinase 1): marker via orthology, IEA based on NME1 (Hsa)
- Ntrk3 (neurotrophic tyrosine kinase, receptor, type 3): marker via orthology, IEA based on NTRK3 (Hsa)
- Palld (palladin, cytoskeletal associated protein): marker via orthology, IEA based on PALLD (Hsa)
- Pax6 (paired box 6): marker via orthology, IEA based on PAX6 (Hsa)
- Pms1 (PMS1 homolog 1, mismatch repair system component): implicated via orthology, IEA based on PMS1 (Hsa)
- Pparg (peroxisome proliferator activated receptor gamma): marker via orthology, IEA based on PPARG (Hsa)
- Rnf2 (ring finger protein 2): marker via orthology, IEA based on RNF2 (Hsa)
- Rxra (retinoid X receptor alpha): marker via orthology, IEA based on RXRA (Hsa)
- Serpina1a (serine (or cysteine) peptidase inhibitor, clade A, member 1A): marker via orthology, IEA based on SERPINA1 (Hsa)
- Serpina1b (serine (or cysteine) preptidase inhibitor, clade A, member 1B): marker via orthology, IEA based on SERPINA1 (Hsa)
- Serpina1c (serine (or cysteine) peptidase inhibitor, clade A, member 1C): marker via orthology, IEA based on SERPINA1 (Hsa)
- Serpina1d (serine (or cysteine) peptidase inhibitor, clade A, member 1D): marker via orthology, IEA based on SERPINA1 (Hsa)
- Serpina1e (serine (or cysteine) peptidase inhibitor, clade A, member 1E): marker via orthology, IEA based on SERPINA1 (Hsa)
- Smad4 (SMAD family member 4): marker via orthology, IEA based on SMAD4 (Hsa)
- Smo (smoothened, frizzled class receptor): implicated via orthology, IEA based on SMO (Hsa)
- Tgfb1 (transforming growth factor, beta 1): marker via orthology, IEA based on TGFB1 (Hsa)
- Tgfbr2 (transforming growth factor, beta receptor II): marker via orthology, IEA based on TGFBR2 (Hsa)
- Thbs1 (thrombospondin 1): implicated via orthology, IEA based on THBS1 (Hsa) | marker via orthology, IEA based on THBS1 (Hsa)
- Tmprss3 (transmembrane protease, serine 3): marker via orthology, IEA based on TMPRSS3 (Hsa)
- Tsc2 (TSC complex subunit 2): marker via orthology, IEA based on TSC2 (Hsa)
- Tymp (thymidine phosphorylase): marker via orthology, IEA based on TYMP (Hsa)
- Vhl (von Hippel-Lindau tumor suppressor): implicated via orthology, IEA based on VHL (Hsa)

Further genes annotated to more specific terms (37):
Akr7a5, Ccne1, Ccne2, Cd59a, Cd59b, Cdk4, Cfhr2, E2f1, Eif5a, Eif5a2, Foxm1, Fubp1, Glipr2, Got1, Hras, Hspa8, Kras, Mir155, Mir494, Nras, Pik3cg, Pik3r2, Pld1, Ptprb, Ptprm,
Rac1, Rala, S100a8, Smad2, Tgfb2, Tgfb3, Tgfbr1, Trp53, Trp63, Trp73, Vegfd, Vnn1
